# Bile

Organism: Mus musculus
Source: miEAA, miRWalk Organs mature

microRNAs (4):
mmu-miR-23b-3p mmu-miR-24-3p mmu-miR-27b-3p mmu-miR-30a-5p
